# trophectodermal cell differentiation

Organism: Macaca mulatta
Source: Gene Ontology annotations
Aspect: biological process
Evidence codes: IEA electronic annotation

The process in which a relatively unspecialized cell acquires the specialized features of a trophectoderm cell.

Genes annotated directly: involved in, IEA (4):
- CNOT1 (CCR4-NOT transcription complex subunit 1)
- CNOT2 (CCR4-NOT transcription complex subunit 2)
- CNOT3 (CCR4-NOT transcription complex subunit 3)
- HAND1 (heart and neural crest derivatives expressed 1)

Identifier: GO:0001829
Synonyms: trophectoderm cell differentiation
Parent terms: is a cell differentiation; part of blastocyst formation
